Gene set: Lepra Reaction
Species: Homo sapiens
Database: Harmonizome dataset DisGeNET Gene-Disease Associations
Link: https://www.disgenet.org/browser/0/1/0/C0343466
Set type: disease
Association: gene-disease associations curated from genetic association studies
Measurement: genetic association by data aggregation from genome-wide association and other genetic association studies

Genes (23):
- CSF2 (colony stimulating factor 2)
- CXCL8 (C-X-C motif chemokine ligand 8)
- FCGR1A (Fc gamma receptor Ia)
- FOXP3 (forkhead box P3)
- ICAM1 (intercellular adhesion molecule 1)
- IFNG (interferon gamma)
- IL10 (interleukin 10)
- IL15 (interleukin 15)
- IL17A (interleukin 17A)
- IL1B (interleukin 1 beta)
- IL2RA (interleukin 2 receptor subunit alpha)
- IL4 (interleukin 4)
- IL6 (interleukin 6)
- ISG20 (interferon stimulated exonuclease gene 20)
- MIF (macrophage migration inhibitory factor)
- PTX3 (pentraxin 3)
- SDHD (succinate dehydrogenase complex subunit D)
- SELE (selectin E)
- TLR1 (toll like receptor 1)
- TLR2 (toll like receptor 2)
- TNF (tumor necrosis factor)
- TSC1 (TSC complex subunit 1)
- TSC2 (TSC complex subunit 2)
